Organism: Xenopus tropicalis
Source: Alliance of Genome Resources disease annotations
Evidence codes: IEA electronic annotation

Associated genes (47):
- akt1 (AKT serine/threonine kinase 1): marker via orthology, IEA based on AKT1 (Hsa)
- apoa1 (apolipoprotein A-I): marker via orthology, IEA based on APOA1 (Hsa)
- brd4 (bromodomain containing 4): implicated via orthology, IEA based on BRD4 (Hsa)
- ccr2 (chemokine (C-C motif) receptor 2): marker via orthology, IEA based on CCR3 (Hsa)
- cflar (CASP8 and FADD like apoptosis regulator): marker via orthology, IEA based on CFLAR (Hsa)
- crlf2 (cytokine receptor like factor 2): marker via orthology, IEA based on CRLF2 (Hsa)
- ddr1 (discoidin domain receptor tyrosine kinase 1): implicated via orthology, IEA based on Ddr1 (Rno) | marker via orthology, IEA based on DDR1 (Hsa)
- ehmt2 (euchromatic histone-lysine N-methyltransferase 2): implicated via orthology, IEA based on EHMT2 (Hsa)
- ep300 (E1A binding protein p300): implicated via orthology, IEA based on Ep300 (Rno) | marker via orthology, IEA based on EP300 (Hsa)
- f3 (coagulation factor III (thromboplastin, tissue factor)): marker via orthology, IEA based on F3 (Hsa)
- fgfr2 (fibroblast growth factor receptor 2): marker via orthology, IEA based on FGFR2 (Hsa)
- fosl2 (FOS-like antigen 2): implicated via orthology, IEA based on Fosl2 (Mmu)
- hba1 (hemoglobin subunit alpha 1): marker via orthology, IEA based on HBA1 (Hsa), HBA2 (Hsa)
- hbe1 (hemoglobin subunit epsilon 1): marker via orthology, IEA based on HBB (Hsa)
- hbe1.2 (hemoglobin subunit epsilon gene 2): marker via orthology, IEA based on HBB (Hsa)
- hbg2 (hemoglobin subunit gamma 2): marker via orthology, IEA based on HBB (Hsa)
- hsp70 (heat shock 70kDa protein): implicated via orthology, IEA based on HSPA1A (Hsa), HSPA1B (Hsa), HSPA1L (Hsa)
- hspa1b (heat shock protein family A (Hsp70) member 1B): implicated via orthology, IEA based on HSPA1A (Hsa), HSPA1B (Hsa), HSPA1L (Hsa)
- hspa1l (heat shock protein family A (Hsp70) member 1 like): implicated via orthology, IEA based on HSPA1A (Hsa), HSPA1B (Hsa), HSPA1L (Hsa)
- LOC100489735 (matrix metalloproteinase-18): marker via orthology, IEA based on MMP3 (Hsa)
- LOC100491214 (matrix metalloproteinase-18): marker via orthology, IEA based on MMP3 (Hsa)
- LOC100492409 (solute carrier family 40 member 1): marker via orthology, IEA based on SLC40A1 (Hsa)
- LOC100497748 (thrombomodulin): marker via orthology, IEA based on THBD (Hsa)
- LOC101735171 (hemoglobin subunit beta-2): marker via orthology, IEA based on HBB (Hsa)
- mapt (microtubule associated protein tau): implicated via orthology, IEA based on MAPT (Hsa)
- mhc2-dab (major histocompatibility complex, class II, DA beta): implicated via orthology, IEA based on HLA-DRB1 (Hsa)
- mmp1 (matrix metallopeptidase 1): marker via orthology, IEA based on MMP1 (Hsa)
- muc1 (mucin 1, cell surface associated): marker via orthology, IEA based on MUC1 (Hsa)
- nedd4l (NEDD4 like E3 ubiquitin protein ligase): implicated via orthology, IEA based on Nedd4l (Mmu)
- ntrk2 (neurotrophic receptor tyrosine kinase 2): marker via orthology, IEA based on NTRK2 (Hsa)
- parp1 (poly(ADP-ribose) polymerase 1): marker via orthology, IEA based on PARP1 (Hsa)
- pot1 (protection of telomeres 1): implicated via orthology, IEA based on Pot1a (Mmu)
- ptgs2 (prostaglandin-endoperoxide synthase 2): marker via orthology, IEA based on PTGS2 (Hsa)
- rora (RAR related orphan receptor A): marker via orthology, IEA based on RORA (Hsa)
- serpine2 (serpin peptidase inhibitor, clade E (nexin, plasminogen activator inhibitor type 1), member 2): marker via orthology, IEA based on SERPINE2 (Hsa)
- setd2 (SET domain containing 2): implicated via orthology, IEA based on SETD2 (Hsa)
- sftpc (surfactant, pulmonary-associated protein C): implicated via orthology, IEA based on Sftpc (Mmu)
- slc40a1 (solute carrier family 40 (iron-regulated transporter), member 1): marker via orthology, IEA based on SLC40A1 (Hsa)
- smad2 (SMAD family member 2): marker via orthology, IEA based on SMAD2 (Hsa)
- smad6 (SMAD family member 6): marker via orthology, IEA based on SMAD6 (Hsa)
- stat3 (signal transducer and activator of transcription 3 gene 1): marker via orthology, IEA based on STAT3 (Hsa)
- stat3.2 (signal transducer and activator of transcription 3, gene 2): marker via orthology, IEA based on STAT3 (Hsa)
- tert (telomerase reverse transcriptase): implicated via orthology, IEA based on TERT (Hsa)
- thbd (thrombomodulin): marker via orthology, IEA based on THBD (Hsa)
- tnf (tumor necrosis factor): implicated via orthology, IEA based on Tnf (Mmu)
- XB5745823 (uncharacterized XB5745823): marker via orthology, IEA based on HBB (Hsa)
- XB5857568 (provisional ortholog of apolipoprotein A1): marker via orthology, IEA based on APOA1 (Hsa)

Disease: idiopathic pulmonary fibrosis
A pulmonary fibrosis that is characterized by scarring of the lung characterized by stiffness in the lungs and makes it difficult to breathe.
Identifier: DOID:0050156
Synonyms: cryptogenic fibrosing alveolitis; familial idiopathic pulmonary fibrosis; fibrocystic pulmonary dysplasia; fibrocystic pulmonary dysplasias; Idiopathic Fibrosing Alveolitis, Chronic Form; idiopathic pulmonary fibroses
Parent terms: is a autosomal dominant disease; is a pulmonary fibrosis
